Compound: PD129166
Species: Homo sapiens
Database: Probes & Drugs

Targets (16):
- GABRG2 (gamma-aminobutyric acid type A receptor subunit gamma2): biochemical pActivity 5.97
- GABRA4 (gamma-aminobutyric acid type A receptor subunit alpha4): biochemical pActivity 5.97
- GABRB3 (gamma-aminobutyric acid type A receptor subunit beta3): biochemical pActivity 5.97
- GABRA6 (gamma-aminobutyric acid type A receptor subunit alpha6): biochemical pActivity 5.97
- GABRB2 (gamma-aminobutyric acid type A receptor subunit beta2): biochemical pActivity 5.97
- GABRA1 (gamma-aminobutyric acid type A receptor subunit alpha1): biochemical pActivity 5.97
- GABRB1 (gamma-aminobutyric acid type A receptor subunit beta1): biochemical pActivity 5.97
- GABRA3 (gamma-aminobutyric acid type A receptor subunit alpha3): biochemical pActivity 5.97
- GABRD (gamma-aminobutyric acid type A receptor subunit delta): biochemical pActivity 5.97
- GABRE (gamma-aminobutyric acid type A receptor subunit epsilon): biochemical pActivity 5.97
- GABRG1 (gamma-aminobutyric acid type A receptor subunit gamma1): biochemical pActivity 5.97
- GABRP (gamma-aminobutyric acid type A receptor subunit pi): biochemical pActivity 5.97
- GABRG3 (gamma-aminobutyric acid type A receptor subunit gamma3): biochemical pActivity 5.97
- GABRA2 (gamma-aminobutyric acid type A receptor subunit alpha2): biochemical pActivity 5.97
- GABRQ (gamma-aminobutyric acid type A receptor subunit theta): biochemical pActivity 5.97
- GABRA5 (gamma-aminobutyric acid type A receptor subunit alpha5): biochemical pActivity 5.97
